mannose-1-phosphate guanylyltransferase (GTP) activity
Homo sapiens, Gene Ontology annotations

Catalysis of the reaction: alpha-D-mannose 1-phosphate + GTP = diphosphate + GDP-alpha-D-mannose.

Identifier: GO:0004475
Synonyms: GTP:mannose-1-phosphate guanylyltransferase activity
Parent terms: is a guanylyltransferase activity
Aspect: molecular function
Evidence codes: EXP inferred from experiment; IBA biological aspect of ancestor; IDA direct assay; IEA electronic annotation

Genes annotated directly (1):
- GMPPB (GDP-mannose pyrophosphorylase B): enables, EXP PMID:33986552; IDA PMID:33986552; IEA; IBA

Shown not to apply (1):
- GMPPA (GDP-mannose pyrophosphorylase A): enables, IDA PMID:33986552

Complexes and other annotated entities (1):
- Mannose-1-phosphate guanyltransferase complex: enables, IDA PMID:33986552
